Organism: Rattus norvegicus
Source: Gene Ontology annotations
Aspect: biological process
Evidence codes: IMP mutant phenotype; ISO sequence orthology

Genes annotated directly (3):
- Ccnb1 (cyclin B1): involved in, IMP PMID:15291744
- Wapl (WAPL cohesin release factor): acts upstream of or within, ISO
- Mcph1 (microcephalin 1): acts upstream of or within, ISO

Further genes annotated to more specific terms (9):
- Baz1b (bromodomain adjacent to zinc finger domain, 1B)
- Ctps1 (CTP synthase 1)
- Ep300 (EP300 lysine acetyltransferase)
- Ncapd2 (non-SMC condensin I complex, subunit D2)
- Ncapg (non-SMC condensin I complex, subunit G)
- Ncaph (non-SMC condensin I complex, subunit H)
- Smarca5 (SNF2 related chromatin remodeling ATPase 5)
- Smc2 (structural maintenance of chromosomes 2)
- Smc4 (structural maintenance of chromosomes 4)

GO term: regulation of chromosome condensation
Any process that modulates the rate, frequency, or extent of chromosome condensation, the progressive compaction of dispersed interphase chromatin into threadlike chromosomes prior to mitotic or meiotic nuclear division, or during apoptosis, in eukaryotic cells.
Identifier: GO:0060623
Parent terms: is a regulation of chromosome organization
Regulates: regulates chromosome condensation
Child terms with annotated genes: negative regulation of chromosome condensation (4); regulation of mitotic chromosome condensation (2); positive regulation of chromosome condensation (5)
